Organism: Xenopus tropicalis
Source: Alliance of Genome Resources disease annotations
Evidence codes: IEA electronic annotation

Associated genes (1):
- dnaaf11 (dynein axonemal assembly factor 11): implicated via orthology, IEA based on DNAAF11 (Hsa), Dnaaf11 (Mmu)

Disease: primary ciliary dyskinesia 19
A primary ciliary dyskinesia that is characterized by autosomal recessive inheritance with outer and inner dynein arm defect, chronic sinopulmonary infections, asthenospermia, and immotile cilia and has material basis in homozygous mutation in the LRRC6 gene on chromosome 8q24.
Identifier: DOID:0110608
Synonyms: CILD19; DNAAF11-RELATED CONDITION; primary ciliary dyskinesia 19 with or without situs inversus
Parent terms: is a primary ciliary dyskinesia
